Organism: Homo sapiens
Source: Harmonizome dataset GeneRIF Biological Term Annotations
Set type: biological term
Association: gene-biological term associations from literature-supported statements describing functions of genes
Measurement: association by literature curation

Genes (57):
- ADAMTS13 (ADAM metallopeptidase with thrombospondin type 1 motif 13)
- ADRB1 (adrenoceptor beta 1)
- ADRB2 (adrenoceptor beta 2)
- AGTR1 (angiotensin II receptor type 1)
- APOE (apolipoprotein E)
- AQP1 (aquaporin 1 (Colton blood group))
- AQP4 (aquaporin 4)
- AVP (arginine vasopressin)
- BDNF (brain derived neurotrophic factor)
- BSG (basigin (Ok blood group))
- CALCA (calcitonin related polypeptide alpha)
- CBS (cystathionine beta-synthase)
- CD163 (CD163 molecule)
- CHI3L1 (chitinase 3 like 1)
- COL3A1 (collagen type III alpha 1 chain)
- COMT (catechol-O-methyltransferase)
- CRP (C-reactive protein)
- ECE1 (endothelin converting enzyme 1)
- EDN1 (endothelin 1)
- EDNRA (endothelin receptor type A)
- EDNRB (endothelin receptor type B)
- ELN (elastin)
- ENG (endoglin)
- EPHX2 (epoxide hydrolase 2)
- GFAP (glial fibrillary acidic protein)
- GH1 (growth hormone 1)
- GSN (gelsolin)
- HMGB1 (high mobility group box 1)
- HMOX1 (heme oxygenase 1)
- HP (haptoglobin)
- ICAM1 (intercellular adhesion molecule 1)
- IGF1 (insulin like growth factor 1)
- IL1B (interleukin 1 beta)
- IL6 (interleukin 6)
- IL6ST (interleukin 6 cytokine family signal transducer)
- ITGB3 (integrin subunit beta 3)
- KLK6 (kallikrein related peptidase 6)
- LEP (leptin)
- MAPT (microtubule associated protein tau)
- MMP2 (matrix metallopeptidase 2)
- MMP9 (matrix metallopeptidase 9)
- NOS1 (nitric oxide synthase 1)
- NOS2 (nitric oxide synthase 2)
- NOS3 (nitric oxide synthase 3)
- NPPA (natriuretic peptide A)
- NPPB (natriuretic peptide B)
- NPY (neuropeptide Y)
- OXT (oxytocin/neurophysin I prepropeptide)
- PAFAH1B2 (platelet activating factor acetylhydrolase 1b catalytic subunit 2)
- PLAT (plasminogen activator, tissue type)
- PTX3 (pentraxin 3)
- ROCK1 (Rho associated coiled-coil containing protein kinase 1)
- SERPINA3 (serpin family A member 3)
- SLC12A3 (solute carrier family 12 member 3)
- TGFB1 (transforming growth factor beta 1)
- TNF (tumor necrosis factor)
- TUBB3 (tubulin beta 3 class III)

Gene set: subarachnoid
